# Regulation of Nf-Κb Pathway

Organism: Homo sapiens
Source: miEAA, TAM Function precursor

microRNAs (7):
hsa-mir-146a, hsa-mir-21, hsa-mir-215, hsa-mir-497, hsa-mir-9-1, hsa-mir-9-2, hsa-mir-9-3
